GO term: chemokine (C-X-C motif) ligand 12 signaling pathway
Species: Macaca mulatta
Database: Gene Ontology annotations
Description: The series of molecular signals initiated by the binding of the chemokine CXCL12 to its receptor on the surface of a target cell, and ending with the regulation of a downstream cellular process, e.g. transcription.
Identifier: GO:0038146
Synonyms: CXCL12 signaling pathway; SDF1 signaling pathway; stromal cell-derived factor-1 signaling pathway
Parent terms: is a chemokine-mediated signaling pathway
Child terms with annotated genes: CXCL12-activated CXCR4 signaling pathway (3)
Aspect: biological process
Evidence codes: IEA electronic annotation

Genes annotated directly (2):
- OXSR1 (oxidative stress responsive kinase 1): involved in, IEA
- STK39 (serine/threonine kinase 39): involved in, IEA

Further genes annotated to more specific terms (3):
CXCR4, ENTREP1, WBP1L
